Organism: Homo sapiens
Source: Enrichr library DisGeNET
Set type: genes associated with a disease
Resource: https://www.disgenet.org

Genes (25):
VCP MAPT LMNB1 EIF2B5 HTT PLA2G6 TREM2 SNCAIP SNCA ATP7B EIF2B1 EIF2B2 PRNP SQSTM1 EIF2B3 TBK1 C9orf72 TMEM106B EIF2B4 VPS13A GRN CHMP2B NR4A2 PSEN1 TYROBP

Gene list: Personality change
